# chromosome condensation

Organism: Candida tropicalis MYA-3404
Source: Gene Ontology annotations
Aspect: biological process
Evidence codes: IEA electronic annotation

The progressive compaction of dispersed interphase chromatin into threadlike chromosomes prior to mitotic or meiotic nuclear division, or during apoptosis, in eukaryotic cells.

Genes annotated directly: acts upstream of or within, IEA (4):
SMC1, SMC2, SMC4, YCS4

Identifier: GO:0030261
Synonyms: eukaryotic chromosome condensation; nuclear chromosome condensation
Parent terms: is a chromosome organization
Child terms with annotated genes: mitotic chromosome condensation (1)
